Organism: Caenorhabditis elegans
Source: Alliance of Genome Resources curated wild-type expression

Genes expressed here (4):
- ceh-13 (Homeobox protein ceh-13): (Nematoda Life Stage, immunohistochemistry) PMID:9334268; (Nematoda Life Stage, immunohistochemistry) PMID:10068646
- egl-18 (Putative transcription factor egl-18): (Nematoda Life Stage, in situ reporter) PMID:11532911
- elt-6 (Transcription factor elt-6): (Nematoda Life Stage, in situ reporter) PMID:11532911
- lag-2 (Protein lag-2): (Nematoda Life Stage, in situ reporter) PMID:9012530

Structure: ABalapa
embryonic cell
Identifier: WBbt:0006652
Parent terms: is a embryonic cell
